RN7SL281P
Homo sapiens, miEAA, NPInter mature

microRNAs (7):
hsa-miR-670-5p, hsa-miR-760, hsa-miR-330-3p, hsa-miR-6504-3p, hsa-miR-326, hsa-miR-149-3p, hsa-miR-3064-3p
